Organism: Schizosaccharomyces pombe
Source: Gene Ontology annotations
Aspect: molecular function
Evidence codes: IDA direct assay; ISO sequence orthology

Genes annotated directly (3):
- msh2 (DNA mismatch repair protein): contributes to, ISO
- msh3 (DNA mismatch repair protein): contributes to, ISO
- uve1 (endonuclease Uve1): enables, IDA PMID:10801329

GO term: heteroduplex DNA loop binding
Binding to a DNA segment containing a loop. A loop occurs when DNA contains a large insertion or deletion that causes a region of unpaired single-stranded DNA to loop out, while the rest of the DNA is in a paired double-stranded configuration.
Identifier: GO:0000404
Parent terms: is a DNA secondary structure binding; is a DNA insertion or deletion binding
